Organism: Rattus norvegicus
Source: Rat Genome Database disease ontology annotations
Evidence codes: IEP expression pattern; ISO sequence orthology

Genes annotated directly (21):
- Cat (catalase): ISO from CTD PMID:17963755
- Cers1 (ceramide synthase 1): IEP PMID:23625371
- Cert1 (ceramide transporter 1): IEP PMID:23625371
- Col1a1 (collagen type I alpha 1 chain): ISO from ClinVar PMID:25741868
- Ercc2 (ERCC excision repair 2, TFIIH core complex helicase subunit): IEP PMID:9763211
- Ercc3 (ERCC excision repair 3, TFIIH core complex helicase subunit): IEP PMID:9763211
- Gpx3 (glutathione peroxidase 3): severity, ISO PMID:18279752
- Gstm1 (glutathione S-transferase mu 1): severity, ISO PMID:21058530
- Gstt1 (glutathione S-transferase theta 1): severity, ISO PMID:21058530
- Hnrnpk (heterogeneous nuclear ribonucleoprotein K): treatment, IEP PMID:33951501
- Htra2 (HtrA serine peptidase 2): treatment, IEP PMID:20704803
- Map2 (microtubule-associated protein 2): IEP PMID:21858873
- Osbp (oxysterol binding protein): IEP PMID:23625371
- Pdia3 (protein disulfide isomerase family A, member 3): IEP PMID:15453273
- Psen1 (presenilin 1): ISO from CTD PMID:17963755
- Psen2 (presenilin 2): ISO from CTD PMID:17963755
- Ptgs2 (prostaglandin-endoperoxide synthase 2): ISO from CTD PMID:17963755
- S100b (S100 calcium binding protein B): ISO PMID:14707571
- Sod1 (superoxide dismutase 1): ISO from CTD PMID:17963755
- Sod2 (superoxide dismutase 2): ISO from CTD PMID:17963755
- Xrcc1 (X-ray repair cross complementing 1): IEP PMID:9763211

Disease: asphyxia neonatorum
A respiratory system disease that is characterized by deprivation of oxygen to a newborn infant that lasts long enough during the birth process to cause physical harm, usually to the brain.
Identifier: DOID:11088
Synonyms: asphyxia in liveborn infant; birth asphyxia; Perinatal Asphyxia; postnatal asphyxia
Parent terms: is a respiratory system disease; is a Asphyxia; is a Infant, Newborn, Diseases
